Organism: Rattus norvegicus
Source: Alliance of Genome Resources disease annotations
Evidence codes: IEP expression pattern

Associated genes (1):
- Runx2 (RUNX family transcription factor 2): marker, IEP PMID:28363435

Disease: glucocorticoid-induced osteoporosis
An osteoporosis caused by chronic glucocorticoid use. Glucocorticoids impair the replication, differentiation and function of osteoblasts and induce the apoptosis of mature osteoblasts and osteocytes; the also favor osteoclastogenesis leading to an increase in bone resorption.
Identifier: DOID:0060343
Parent terms: is a osteoporosis
